rno-miR-877
Rattus norvegicus, miRDB v6.0

Method: targets predicted by MirTarget, scored from 50 to 100; a score above 80 is most likely real

Predicted targets, score 80 to 90 (22):
Ahcyl2, Ankrd40, Cp, Cul3, Cyp7b1, Dpy19l1, Enpp2, Fxr2, Gpat4, Grk2, Ino80e, Kcnd3, Kti12, Luc7l3, Ormdl2, Padi1, Rgs4, Ripk2, Scgb2a1, Smad1, Tceal1, Vom2r32

Predicted targets, score 90 to 100 (5):
- Smurf2 (SMAD specific E3 ubiquitin protein ligase 2)
- Pla2g3 (phospholipase A2, group III)
- Zc3h6 (zinc finger CCCH type containing 6)
- Gmpr2 (guanosine monophosphate reductase 2)
- Noxo1 (NADPH oxidase organizer 1)
